# epithelium migration (GO:0090132)

Organism: Homo sapiens
Source: miEAA, GO Annotations indirect mature

microRNAs (11):
hsa-miR-7154-3p, hsa-miR-6894-5p, hsa-miR-6081, hsa-miR-4463, hsa-miR-7847-3p, hsa-miR-4779, hsa-miR-765, hsa-miR-766-5p, hsa-miR-759, hsa-miR-4494, hsa-miR-26b-5p
